Organism: Homo sapiens
Source: miEAA, NPInter mature

microRNAs (10):
- hsa-miR-551a
- hsa-miR-370-3p
- hsa-miR-615-3p
- hsa-miR-330-3p
- hsa-miR-876-5p
- hsa-miR-135b-5p
- hsa-miR-103a-2-5p
- hsa-miR-6893-3p
- hsa-miR-1249-3p
- hsa-miR-3167

microRNA set: LRRC14
